Organism: Schizosaccharomyces pombe
Source: PomBase single-locus phenotype annotations

Genes whose perturbation gives this phenotype (3):
- bqt4 (integral nuclear inner membrane protein Bqt4): bqt4-IDR(364-413) (other, Overexpression, microscopy) PMID:38825008
- nem1 (Nem1-Spo7 phosphatase complex catalytic subunit Nem1): nem1delta (deletion, microscopy) PMID:36695178
- nem2 (protein phosphatase regulator Nem2): nem2delta (deletion, microscopy) PMID:36695178

Phenotype: excess nuclear envelope present during mitotic interphase
A physical cellular phenotype observed in the vegetative growth phase of the life cycle in which cells contain more nuclear envelope than normal during interphase of the mitotic cell cycle. Excess nuclear envelopes may take the form of intranuclear membrane stacks or invaginations, or small cytoplasmic spheres that are attached to the nucleus, have double lipid bilayer membranes, and may contain structures resembling nuclear pores.
Identifier: FYPO:0007457
Synonyms: excess nuclear envelope present during interphase of mitotic cell cycle; excess nuclear envelope present during mitotic interphase during vegetative growth
Parent terms: is a excess nuclear envelope present
